# regulation of membrane repolarization during ventricular cardiac muscle cell action potential

Organism: Macaca mulatta
Source: Gene Ontology annotations
Aspect: biological process
Evidence codes: IEA electronic annotation

Any process that modulates the frequency, rate or extent of membrane repolarization during ventricular cardiac muscle cell action potential.

Genes annotated directly (1):
- CASQ2 (calsequestrin 2): involved in, IEA

Further genes annotated to more specific terms (2):
RNF207, KCNE3

Identifier: GO:1905024
Parent terms: is a regulation of ventricular cardiac muscle cell membrane repolarization; is a regulation of membrane repolarization during cardiac muscle cell action potential
Regulates: regulates membrane repolarization during ventricular cardiac muscle cell action potential
Child terms with annotated genes: negative regulation of membrane repolarization during ventricular cardiac muscle cell action potential (1); positive regulation of membrane repolarization during ventricular cardiac muscle cell action potential (1)
